long QT syndrome 15
Xenopus tropicalis, Alliance of Genome Resources disease annotations

A long QT syndrome that has material basis in dominant inheritance of mutation in the CALM2 gene on chromosome 2p21.

Identifier: DOID:0110656
Synonyms: LQT15
Parent terms: is a autosomal dominant disease; is a long QT syndrome
Evidence codes: IEA electronic annotation

Associated genes (2):
- calm2 (calmodulin 2 (phosphorylase kinase, delta)): implicated via orthology, IEA based on CALM2 (Hsa)
- calm1 (calmodulin 1 (phosphorylase kinase, delta)): implicated via orthology, IEA based on CALM2 (Hsa)
